Set: neuron fate specification (GO:0048665)
Species: Caenorhabditis elegans
Database: WormEnrichr library GO Biological Process 2018
Set type: genes annotated to a Gene Ontology biological process

Genes (11):
- fkh-2 (Forkhead box protein fkh-2)
- ceh-12 (Homeobox domain-containing protein;Homeobox protein ceh-12)
- unc-86 (Transcription factor unc-86)
- sop-2 (Polycomb protein sop-2;SAM domain-containing protein)
- sox-2 (HMG box domain-containing protein;Transcription factor sox-2)
- sor-3 (Sop-2-related protein 3)
- ceh-36 (Homeobox protein ceh-36)
- unc-42 (Homeobox protein unc-42)
- ceh-37 (Homeobox domain-containing protein;Homeobox protein ceh-37)
- fax-1 (Nuclear hormone receptor family member fax-1)
- ref-2 (Zinc finger transcription factor ref-2)
